microRNA set: GO0035253 ciliary rootlet
Species: Mus musculus
Database: miEAA, miRWalk GO mature

microRNAs (17):
- mmu-miR-124-3p
- mmu-miR-135a-5p
- mmu-miR-15a-5p
- mmu-miR-16-5p
- mmu-miR-17-5p
- mmu-miR-181a-5p
- mmu-miR-20a-5p
- mmu-miR-24-3p
- mmu-miR-301b-3p
- mmu-miR-30e-5p
- mmu-miR-324-3p
- mmu-miR-340-5p
- mmu-miR-34b-5p
- mmu-miR-425-5p
- mmu-miR-541-5p
- mmu-miR-758-3p
- mmu-miR-9-5p
